Heterostelium album PN500: curated Gene Ontology annotations
Source: UniProt-GOA
Evidence codes: ISS sequence or structural similarity

U1 snRNP (cellular component, GO:0005685)
- snrpC (U1 small nuclear ribonucleoprotein C): part of, ISS
